# regulation of aspartic-type endopeptidase activity involved in amyloid precursor protein catabolic process (GO:1902959)

Organism: Mus musculus
Source: miEAA, GO Annotations indirect mature

microRNAs (2):
mmu-miR-301b-3p, mmu-miR-362-5p
